Gene set: sebocyte
Species: Homo sapiens
Database: Harmonizome dataset GeneRIF Biological Term Annotations
Description: These cells form sebaceous glands. Sebocytes are epithelial cells that originate from a basal cell layer at the periphery of the gland. (BRENDA Tissue and Enzyme Source Ontology, BTO_0004613)
Set type: biological term
Association: gene-biological term associations from literature-supported statements describing functions of genes
Measurement: association by literature curation

Genes (9):
- ANGPTL4 (angiopoietin like 4)
- CTNNB1 (catenin beta 1)
- IHH (Indian hedgehog signaling molecule)
- MYC (MYC proto-oncogene, bHLH transcription factor)
- PLIN2 (perilipin 2)
- PPARG (peroxisome proliferator activated receptor gamma)
- SHH (sonic hedgehog signaling molecule)
- SREBF1 (sterol regulatory element binding transcription factor 1)
- TRPV1 (transient receptor potential cation channel subfamily V member 1)
